Organism: Homo sapiens
Source: Enrichr library PFOCR Pathways 2023
Set type: genes read from a pathway figure of a published paper
Resource: https://pfocr.wikipathways.org/

Genes (11):
- CXCR2 (C-X-C motif chemokine receptor 2)
- IFNG (interferon gamma)
- TWIST1 (twist family bHLH transcription factor 1)
- ELL (elongation factor for RNA polymerase II)
- JAK2 (Janus kinase 2)
- IL2 (interleukin 2)
- CTLA4 (cytotoxic T-lymphocyte associated protein 4)
- HIF1A (hypoxia inducible factor 1 subunit alpha)
- PDK1 (pyruvate dehydrogenase kinase 1)
- CXCR1 (C-X-C motif chemokine receptor 1)
- STAT3 (signal transducer and activator of transcription 3)

Gene set: PMC7761500 F2
Study: PMC7761500
